# breast angiosarcoma

Organism: Xenopus tropicalis
Source: Alliance of Genome Resources disease annotations
Evidence codes: IEA electronic annotation

An angiosarcoma and sarcoma of breast and vascular neoplasm of breast that is located in the cells that line the blood vessels within the breast or underarm area.

Associated genes (3):
- kdr (kinase insert domain receptor): implicated via orthology, IEA based on KDR (Hsa)
- pik3ca (phosphatidylinositol-4,5-bisphosphate 3-kinase catalytic subunit alpha): implicated via orthology, IEA based on PIK3CA (Hsa)
- ptprb (protein tyrosine phosphatase, receptor type B): implicated via orthology, IEA based on PTPRB (Hsa)

Identifier: DOID:4511
Synonyms: angiosarcoma of the breast; hemangiosarcoma of the breast
Parent terms: is a angiosarcoma; is a breast sarcoma
